Gene set: TG(22:4(7Z,10Z,13Z,16Z)/22:5(7Z,10Z,13Z,16Z,19Z)/22:5(7Z,10Z,13Z,16Z,19Z))
Species: Homo sapiens
Database: Harmonizome dataset HMDB Metabolites of Enzymes
Link: http://www.hmdb.ca/metabolites/HMDB54889
Set type: metabolite
Association: protein-metabolite associations by manual literature curation
Measurement: association by literature curation

Genes (34):
- APOA1 (apolipoprotein A1)
- APOA4 (apolipoprotein A4)
- APOA5 (apolipoprotein A5)
- APOB (apolipoprotein B)
- APOC3 (apolipoprotein C3)
- APOE (apolipoprotein E)
- CD36 (CD36 molecule (CD36 blood group))
- CEL (carboxyl ester lipase)
- CES1 (carboxylesterase 1)
- CETP (cholesteryl ester transfer protein)
- CPT1A (carnitine palmitoyltransferase 1A)
- CPT1B (carnitine palmitoyltransferase 1B)
- CPT2 (carnitine palmitoyltransferase 2)
- DGAT1 (diacylglycerol O-acyltransferase 1)
- DGAT2 (diacylglycerol O-acyltransferase 2)
- LIPA (lipase A, lysosomal acid type)
- LIPC (lipase C, hepatic type)
- LIPE (lipase E, hormone sensitive type)
- LIPF (lipase F, gastric type)
- LIPG (lipase G, endothelial type)
- LPL (lipoprotein lipase)
- MGLL (monoglyceride lipase)
- MOGAT1 (monoacylglycerol O-acyltransferase 1)
- MOGAT2 (monoacylglycerol O-acyltransferase 2)
- MOGAT3 (monoacylglycerol O-acyltransferase 3)
- MTTP (microsomal triglyceride transfer protein)
- P4HB (prolyl 4-hydroxylase subunit beta)
- PLB1 (phospholipase B1)
- PNLIP (pancreatic lipase)
- PNLIPRP1 (pancreatic lipase related protein 1)
- PNLIPRP2 (pancreatic lipase related protein 2 (gene/pseudogene))
- PNPLA3 (patatin like domain 3, 1-acylglycerol-3-phosphate O-acyltransferase)
- PNPLA4 (patatin like domain 4, phospholipase and triacylglycerol lipase)
- SLC27A1 (solute carrier family 27 member 1)
